Relations of Homo sapiens IL18R1 in curated interaction databases, through Pathway Commons

IL18R1 interacts with CD48 (HPRD) [PMID 15760905]; IL18 (IntAct/DIP/HPRD) [PMID 9325300, 25261253]; IL1RAP (BioGRID/HPRD) [PMID 8626725]; IL37 (BioGRID/HPRD) [PMID 12096920]; SPTBN1 (IntAct/BioGRID) [PMID 30021884]; VAPB (IntAct/BioGRID) [PMID 30021884].